Disease: progressive spondyloepimetaphyseal dysplasia-short stature-short fourth metatarsals-intellectual disability syndrome
Species: Homo sapiens
Database: GenCC gene-disease validity submissions
Identifier: MONDO:0014748

Genes (1):
- RSPRY1 (ring finger and SPRY domain containing 1): moderate (autosomal recessive, Ambry Genetics); strong (autosomal recessive, Labcorp Genetics (formerly Invitae)) PMID:26365341 PMID:30063090; supportive (autosomal recessive, Orphanet) PMID:26365341; moderate (autosomal recessive, PanelApp Australia) PMID:26365341; 1 more
